Organism: Homo sapiens
Source: Harmonizome dataset CCLE Cell Line Gene Mutation Profiles
Set type: cell line
Association: gene-cell line associations by mutation of gene in cell line
Measurement: gene mutation by hybrid capture sequencing

Genes (73):
- ADAM28 (ADAM metallopeptidase domain 28)
- ADCK1 (aarF domain containing kinase 1)
- AKAP12 (A-kinase anchoring protein 12)
- AKAP6 (A-kinase anchoring protein 6)
- AKAP9 (A-kinase anchoring protein 9)
- ALPK1 (alpha kinase 1)
- ALPK2 (alpha kinase 2)
- BCR (BCR activator of RhoGEF and GTPase)
- CDK11B (cyclin dependent kinase 11B)
- CEP43 (centrosomal protein 43)
- CLTC (clathrin heavy chain)
- CLTCL1 (clathrin heavy chain like 1)
- COL14A1 (collagen type XIV alpha 1 chain)
- COQ8A (coenzyme Q8A)
- CPAMD8 (C3 and PZP like alpha-2-macroglobulin domain containing 8)
- CREB3L2 (cAMP responsive element binding protein 3 like 2)
- CTBP2 (C-terminal binding protein 2)
- DACH1 (dachshund family transcription factor 1)
- DNMT1 (DNA methyltransferase 1)
- DYRK1A (dual specificity tyrosine phosphorylation regulated kinase 1A)
- DYRK3 (dual specificity tyrosine phosphorylation regulated kinase 3)
- EPHA6 (EPH receptor A6)
- ERCC3 (ERCC excision repair 3, TFIIH core complex helicase subunit)
- FLI1 (Fli-1 proto-oncogene, ETS transcription factor)
- FMN2 (formin 2)
- FN1 (fibronectin 1)
- GPC3 (glypican 3)
- GPHN (gephyrin)
- GRIA3 (glutamate ionotropic receptor AMPA type subunit 3)
- GUCY2C (guanylate cyclase 2C)
- HNF1A (HNF1 homeobox A)
- IKBKB (inhibitor of nuclear factor kappa B kinase subunit beta)
- ILK (integrin linked kinase)
- ITGA5 (integrin subunit alpha 5)
- ITPR2 (inositol 1,4,5-trisphosphate receptor type 2)
- KIAA1549 (KIAA1549)
- MAF (MAF bZIP transcription factor)
- MAML3 (mastermind like transcriptional coactivator 3)
- MAP2K6 (mitogen-activated protein kinase kinase 6)
- MAP3K1 (mitogen-activated protein kinase kinase kinase 1)
- MAP3K14 (mitogen-activated protein kinase kinase kinase 14)
- MIEN1 (migration and invasion enhancer 1)
- MSH3 (mutS homolog 3)
- NCAM1 (neural cell adhesion molecule 1)
- NEK3 (NIMA related kinase 3)
- NR1H2 (nuclear receptor subfamily 1 group H member 2)
- OBSCN (obscurin, cytoskeletal calmodulin and titin-interacting RhoGEF)
- PAX3 (paired box 3)
- PDZRN4 (PDZ domain containing ring finger 4)
- PGGT1B (protein geranylgeranyltransferase type I subunit beta)
- PHF3 (PHD finger protein 3)
- PIK3C2G (phosphatidylinositol-4-phosphate 3-kinase catalytic subunit type 2 gamma)
- PIK3CG (phosphatidylinositol-4,5-bisphosphate 3-kinase catalytic subunit gamma)
- PIK3R1 (phosphoinositide-3-kinase regulatory subunit 1)
- PPP3R1 (protein phosphatase 3 regulatory subunit B, alpha)
- PRKCA (protein kinase C alpha)
- PRKDC (protein kinase, DNA-activated, catalytic subunit)
- PTEN (phosphatase and tensin homolog)
- RAD21 (RAD21 cohesin complex component)
- RARB (retinoic acid receptor beta)
- RECQL4 (RecQ like helicase 4)
- RPS6KA5 (ribosomal protein S6 kinase A5)
- RPS6KL1 (ribosomal protein S6 kinase like 1)
- SERPINB4 (serpin family B member 4)
- STK31 (serine/threonine kinase 31)
- TP53 (tumor protein p53)
- TP63 (tumor protein p63)
- TRPS1 (transcriptional repressor GATA binding 1)
- TSC1 (TSC complex subunit 1)
- TTBK1 (tau tubulin kinase 1)
- VEGFC (vascular endothelial growth factor C)
- WNK1 (WNK lysine deficient protein kinase 1)
- YAP1 (Yes1 associated transcriptional regulator)

Gene list: U138MG
Human glioblastoma cell line; established from a 47 years old human male. (BRENDA Tissue and Enzyme Source Ontology, BTO_0002127)
